Organism: Homo sapiens
Source: Harmonizome dataset GeneSigDB Published Gene Signatures
Set type: PubMedID
Association: gene-PubMedID associations by PubMedID of publication reporting gene signature
Measurement: association by data aggregation

Genes (20):
DDAH1, PART1, RDH11, CSRP1, MYLK, ALDH1A3, KRT18, MYH11, ACP3, NKX3-1, KLK3, RPL11, COL1A2, PAFAH1B1, TAOK3, ACTA2, SORD, TACSTD2, KLK2, SET

Gene list: 16510604-Table1
Study: PMID:16510604
Link: http://genesigdb.org/genesigdb/signaturedetail.jsp?signatureId=16510604-Table1
